Organism: Homo sapiens
Source: Enrichr library PFOCR Pathways 2023
Set type: genes read from a pathway figure of a published paper
Resource: https://pfocr.wikipathways.org/

Genes (17):
- LIG3 (DNA ligase 3)
- LIG1 (DNA ligase 1)
- OGG1 (8-oxoguanine DNA glycosylase)
- MPG (N-methylpurine DNA glycosylase)
- TDG-PS
- POLE (DNA polymerase epsilon, catalytic subunit)
- TDG (thymine DNA glycosylase)
- FEN1 (flap structure-specific endonuclease 1)
- PCNA (proliferating cell nuclear antigen)
- MBD4 (methyl-CpG binding domain 4, DNA glycosylase)
- UNG (uracil DNA glycosylase)
- NEIL1 (nei like DNA glycosylase 1)
- NTHL1 (nth like DNA glycosylase 1)
- NEIL3 (nei like DNA glycosylase 3)
- NEIL2 (nei like DNA glycosylase 2)
- MUTYH (mutY DNA glycosylase)
- XRCC1 (X-ray repair cross complementing 1)

Gene set: PMC5576886 F1
Study: PMC5576886
